GO term: dTDP biosynthetic process
Species: Candidozyma auris
Database: Gene Ontology annotations
Description: The chemical reactions and pathways resulting in the formation of dTDP, deoxyribosylthymine diphosphate (2'-deoxyribosylthymine5'-diphosphate).
Identifier: GO:0006233
Synonyms: dTDP anabolism; dTDP biosynthesis; dTDP formation; dTDP synthesis
Parent terms: is a pyrimidine deoxyribonucleoside diphosphate biosynthetic process; is a pyrimidine deoxyribonucleotide biosynthetic process; is a dTDP metabolic process
Aspect: biological process
Evidence codes: IEA electronic annotation

Genes annotated directly (1):
- CJI97_001368: acts upstream of or within, IEA
